Organism: Homo sapiens
Source: Enrichr library Pfam InterPro Domains
Set type: genes whose proteins contain a domain or belong to a family
Resource: ftp://ftp.ebi.ac.uk/pub/databases/interpro/

Genes (14):
- MYH3 (myosin heavy chain 3)
- CGN (cingulin)
- MYH7 (myosin heavy chain 7)
- MYH11 (myosin heavy chain 11)
- MYH13 (myosin heavy chain 13)
- MYH2 (myosin heavy chain 2)
- MYH9 (myosin heavy chain 9)
- MYH4 (myosin heavy chain 4)
- MYH8 (myosin heavy chain 8)
- MYH10 (myosin heavy chain 10)
- IPR002928
- MYH14 (myosin heavy chain 14)
- CGNL1 (cingulin like 1)
- MYH1 (myosin heavy chain 1)

Set: Myosin tail
